# Omega speckle

Organism: Homo sapiens
Source: Enrichr library Jensen COMPARTMENTS
Set type: proteins located in a subcellular compartment
Resource: http://compartments.jensenlab.org/

Genes (14):
- ATOH7 (atonal bHLH transcription factor 7)
- ATXN1 (ataxin 1)
- HNRNPA1 (heterogeneous nuclear ribonucleoprotein A1)
- HSPA4 (heat shock protein family A (Hsp70) member 4)
- HTT (huntingtin)
- LGALS4 (galectin 4)
- NEAT1 (nuclear paraspeckle assembly transcript 1)
- REG1A (regenerating family member 1 alpha)
- SAFB (scaffold attachment factor B)
- SMARCA1 (SNF2 related chromatin remodeling ATPase 1)
- SMARCA5 (SNF2 related chromatin remodeling ATPase 5)
- SRSF2 (serine and arginine rich splicing factor 2)
- SRSF6 (serine and arginine rich splicing factor 6)
- TPR (translocated promoter region, nuclear basket protein)
